Organism: Macaca mulatta
Source: Gene Ontology annotations
Aspect: molecular function
Evidence codes: IBA biological aspect of ancestor; IEA electronic annotation

Genes annotated directly (3):
- SUPV3L1 (Suv3 like RNA helicase): contributes to, IEA
- PARN (poly(A)-specific ribonuclease): enables, IBA
- PNLDC1: enables, IBA

Genes annotated directly: enables, IEA; IBA (4):
- ERI1 (exoribonuclease 1)
- DIS3L2 (DIS3 like 3'-5' exoribonuclease 2)
- ERI3 (ERI1 exoribonuclease family member 3)
- DIS3L (DIS3 like exosome 3'-5' exoribonuclease)

Genes annotated directly: enables, IEA (9):
- CNOT8 (CCR4-NOT transcription complex subunit 8)
- HELZ2 (helicase with zinc finger 2)
- ISG20
- ISG20L2
- MYG1
- PAN2 (poly(A) specific ribonuclease subunit PAN2)
- PDE12 (phosphodiesterase 12)
- POLRMT (RNA polymerase mitochondrial)
- USB1 (U6 snRNA biogenesis phosphodiesterase 1)

Genes annotated directly: enables, IBA; IEA (7):
EXOSC10 TOE1 DIS3 EXD2 ERI2 REXO2 PNPT1

Further genes annotated to more specific terms (7):
CNOT7, PAN3, CNOT2, CNOT1, CNOT6L, CNOT6, NOCT

GO term: 3'-5'-RNA exonuclease activity
Catalysis of the sequential cleavage of mononucleotides from a free 3' terminus of an RNA molecule.
Identifier: GO:0000175
Synonyms: 3'-5' exoribonuclease activity; 3'-5'-exoribonuclease activity
Parent terms: is a 3'-5' exonuclease activity; is a RNA exonuclease activity, producing 5'-phosphomonoesters
Child terms with annotated genes: poly(A)-specific ribonuclease activity (13); exoribonuclease II activity (3); poly(U)-specific exoribonuclease activity, producing 3' uridine cyclic phosphate ends (1)
